ethylmalonic encephalopathy
Rattus norvegicus, Rat Genome Database disease ontology annotations

A mitochondrial metabolism disease that is characterized by neurodevelopmental delay and regression, prominent pyramidal and extrapyramidal signs, recurrent petechiae, orthostatic acrocyanosis, and chronic diarrhea; it has material basis in homozygous or compound heterozygous mutation in the ETHE1 gene, which encodes a mitochondrial matrix protein, on chromosome 19q13.

Identifier: DOID:0060640
Synonyms: EE; encephalopathy, petechiae, and ethylmalonic aciduria; Epema Syndrome; syndrome of encephalopathy, petechiae, and ethylmalonic aciduria
Parent terms: is a mitochondrial metabolism disease
Evidence codes: ISO sequence orthology; ISS sequence or structural similarity

Genes annotated directly (1):
- Ethe1 (ETHE1, persulfide dioxygenase): ISO from CTD; ISO from OMIM; ISO from ClinVar PMID:14732903; 1 more
